# retinal ganglion cell axon guidance

Organism: Mus musculus
Source: Gene Ontology annotations
Aspect: biological process
Evidence codes: IBA biological aspect of ancestor; IDA direct assay; IEA electronic annotation; IGI genetic interaction; IMP mutant phenotype; ISO sequence orthology; ISS sequence or structural similarity

The process in which the migration of an axon growth cone of a retinal ganglion cell (RGC) is directed to its target in the brain in response to a combination of attractive and repulsive cues.

Genes annotated directly (22):
- Epha7 (Eph receptor A7): acts upstream of or within, IMP (occurs in retinal ganglion cell; occurs in superior colliculus) PMID:15996548
- Efna5 (ephrin A5): acts upstream of or within, IDA (occurs in retinal ganglion cell; occurs in retina) PMID:15996548
- Ptprm (protein tyrosine phosphatase receptor type M): involved in, ISS; IEA; ISO
- Nrcam (neuronal cell adhesion molecule): acts upstream of or within, IMP PMID:16701205
- Nrp1 (neuropilin 1): involved in, IMP PMID:21658587
- Ephb1 (Eph receptor B1): acts upstream of or within, IDA (occurs in retina) PMID:12971893 | involved in, IEA
- Slit2 (slit guidance ligand 2): acts upstream of or within, IGI with Slit1 (occurs in retinal ganglion cell; occurs in brain) PMID:11804570; IGI with Slit1 (occurs in retinal ganglion cell; occurs in optic chiasma) PMID:11804570; IGI with Slit1 PMID:16828733; IMP PMID:16828733; 2 more | involved in, IBA; IEA; ISO
- Sema4f (sema domain, immunoglobulin domain (Ig), TM domain, and short cytoplasmic domain): acts upstream of or within, ISO (occurs in retinal ganglion cell) PMID:10051670
- Ndp (Norrie disease (pseudoglioma) (human)): acts upstream of or within, IDA PMID:29079753
- Slit1 (slit guidance ligand 1): acts upstream of or within, IGI with Slit2 (occurs in retinal ganglion cell; occurs in brain) PMID:11804570; IGI with Slit2 (occurs in retinal ganglion cell; occurs in optic chiasma) PMID:11804570; IGI with Slit2 PMID:16828733; IMP PMID:16828733; 2 more
- Ephb2 (Eph receptor B2): acts upstream of or within, IDA (occurs in retinal ganglion cell) PMID:12971893 | involved in, IEA
- Ephb3 (Eph receptor B3): acts upstream of or within, IDA (occurs in retina) PMID:12971893 | involved in, IEA
- Pou4f3 (POU domain, class 4, transcription factor 3): acts upstream of or within, IGI with Pou4f2 (occurs in retinal ganglion cell; occurs in brain) PMID:11807038
- Rpl24 (ribosomal protein L24): acts upstream of or within, IMP PMID:9331275
- Zic2 (zinc finger protein of the cerebellum 2): involved in, IMP PMID:13678579
- Robo2 (roundabout guidance receptor 2): involved in, IMP PMID:19782674
- Isl2 (insulin related protein 2 (islet 2)): acts upstream of or within, IMP (occurs in retinal ganglion cell; occurs in lateral geniculate nucleus) PMID:15537545
- Isl1 (ISL1 transcription factor, LIM/homeodomain): acts upstream of or within, IMP (occurs in retinal ganglion cell; occurs in diencephalon) PMID:18434421
- Bmpr1b (bone morphogenetic protein receptor, type 1B): acts upstream of or within, IMP (occurs in retinal ganglion cell; occurs in optic nerve) PMID:12654290
- Vegfa (vascular endothelial growth factor A): involved in, IMP PMID:21658587
- Pou4f2 (POU domain, class 4, transcription factor 2): acts upstream of or within, IGI with Pou4f3 (occurs in retinal ganglion cell; occurs in brain) PMID:11807038; IMP (occurs in retinal ganglion cell; occurs in diencephalon) PMID:18434421
- Alcam (activated leukocyte cell adhesion molecule): involved in, ISS

Shown not to apply (1):
- Vegfa : involved in, IDA PMID:21658587

Identifier: GO:0031290
Synonyms: retinal ganglion cell axon pathfinding
Parent terms: is a axon guidance
